# Basal epithelial cell, Skin

Organism: Homo sapiens
Source: CellMarker 2.0
Tissue: Skin
Condition: normal

Marker genes (4):
- ITGA6 (integrin subunit alpha 6): experiment (PMID 33958582)
- ITGB1 (integrin subunit beta 1): experiment (PMID 33958582)
- KRT14 (keratin 14): experiment (PMID 33958582)
- KRT5 (keratin 5): experiment (PMID 33958582)

Cell Ontology: CL:0002327
Papers: Single cell transcriptional zonation of human psoriasis skin identifies an alternative immunoregulatory axis conducted by skin resident cells. Cell death & disease 2021 (PMID 33958582)
